Transcription factor: ac (achaete)
Species: Drosophila melanogaster
Database: TFLink, small-scale evidence

Targets (11):
- ac (achaete): electrophoretic mobility shift assay [REDfly]; PMID 20965965, 1764999
- sca (scabrous): electrophoretic mobility shift assay [REDfly]; PMID 7958878, 20965965
- E(spl)m2-BFM (Enhancer of split m2, Bearded family member): electrophoretic mobility shift assay [REDfly]; PMID 20965965, 10903170
- phyl (phyllopod): electrophoretic mobility shift assay [REDfly]; PMID 20965965, 25404315
- sens (senseless): electrophoretic mobility shift assay [REDfly]; PMID 14665671, 20965965
- E(spl)m4-BFM (Enhancer of split m4, Bearded family member): electrophoretic mobility shift assay [REDfly]; PMID 20965965, 7590239
- E(spl)m7-HLH (Enhancer of split m7, helix-loop-helix): electrophoretic mobility shift assay [REDfly]; PMID 7958878, 20965965
- E(spl)m8-HLH (Enhancer of split m8, helix-loop-helix): electrophoretic mobility shift assay [REDfly]; PMID 7958878, 20965965
- Brd (Bearded): electrophoretic mobility shift assay [REDfly]; PMID 7958878, 20965965; electrophoretic mobility shift assay [REDfly]; PMID 7958878, 20965965
- E(spl)m6-BFM (Enhancer of split m6, Bearded family member): electrophoretic mobility shift assay [REDfly]; PMID 20965965, 10903170
- Ocho (ocho): electrophoretic mobility shift assay [REDfly]; PMID 20965965, 10903170
